Cell type: Smooth muscle cell, Kidney
Species: Homo sapiens
Database: CellMarker 2.0
Cell Ontology: CL:0000192
Papers: Single-cell analysis reveals congruence between kidney organoids and human fetal kidney. Genome medicine 2019 (PMID 30674341) | Single cell transcriptomics identifies focal segmental glomerulosclerosis remission endothelial biomarker. JCI insight 2020 (PMID 32107344) | A Partial Picture of the Single-Cell Transcriptomics of Human IgA Nephropathy. Frontiers in immunology 2021 (PMID 33936064) | How Many Cell Types Are in the Kidney and What Do They Do. Annual review of physiology 2021 (PMID 34843404)
Tissue: Kidney
Condition: normal

Marker genes (11):
- ACTA2 (actin alpha 2, smooth muscle): review (PMID 34843404)
- ANGPT2 (angiopoietin 2): experiment (PMID 30674341)
- GATA3 (GATA binding protein 3): review (PMID 34843404)
- HOPX (HOP homeobox): experiment (PMID 30674341)
- MAP3K7CL (MAP3K7 C-terminal like): review (PMID 34843404)
- MEF2C (myocyte enhancer factor 2C): experiment (PMID 30674341)
- MYH11 (myosin heavy chain 11): review (PMID 34843404)
- MYLK (myosin light chain kinase): experiment (PMID 33936064)
- PDGFRB (platelet derived growth factor receptor beta): experiment (PMID 30674341)
- RERGL (RERG like): review (PMID 34843404)
- TAGLN (transgelin): review (PMID 34843404)
